Relations of Homo sapiens TMSB15A in curated interaction databases, through Pathway Commons

TMSB15A interacts with DDX39A (BioGRID) [PMID 32393512]; MSX2 (BioGRID) [PMID 35356984].